# intraciliary transport particle A

Organism: Sus scrofa
Source: Gene Ontology annotations
Aspect: cellular component
Evidence codes: IBA biological aspect of ancestor; IEA electronic annotation

The smaller subcomplex of the intraciliary transport particle; characterized complexes have molecular weights of 710-760 kDa.

Genes annotated directly (2):
- IFT43 (intraflagellar transport 43): part of, IEA; IBA
- TTC21A (tetratricopeptide repeat domain 21A): part of, IBA

Genes annotated directly: part of, IEA (12):
IFT52, IFT56, IFT74, IFT54, IFT38, IFT22, IFT46, IFT20, IFT81, IFT25, IFT172, IFT57

Genes annotated directly: part of, IBA; IEA (5):
IFT140 TTC21B IFT122 WDR35 WDR19

Identifier: GO:0030991
Synonyms: intraflagellar transport complex A; intraflagellar transport particle A
Parent terms: is a protein-containing complex; part of intraciliary transport particle
